Dinoprost Tromethamine
Homo sapiens, Harmonizome dataset DrugBank Drug Targets

An organic molecular entity that has formula C20H34O5.C4H11NO3. (Chemical Entities of Biological Interest Ontology, CHEBI_31502)

Link: http://www.drugbank.ca/drugs/DB01160
Set type: drug
Association: protein-drug associations by manual literature curation
Measurement: association by literature curation

Genes (9):
SLC22A2, SLC22A6, PTGFR, SLC22A7, PTGIR, SLC22A11, SLCO3A1, SLCO2A1, SLC22A8
